Organism: Homo sapiens
Source: DisGeNET, all sources
Class: Disease or Syndrome

Score below 0.1, mostly text-mined (25):
CDKN2A, CDKN2D, F9, IL2, IL15, PTHLH, REG1A, RELA, SYT1, CNTN2, TRBV20OR9-2, THBS1, TNF, TP53, TXN, ST8SIA4, ERVW-1, IL23A, VAC14, GORASP1, WNK1, ERVK-20, ERVK-18, ERVK-32, H3P13

Disease: Human T-cell lymphotrophic virus, type I [HTLV-I]
UMLS: C0375019
